# GAGCCAA

Organism: Arabidopsis thaliana
Source: miEAA, miRBase Seed family mature

microRNAs (4):
ath-miR169d, ath-miR169e, ath-miR169f-5p, ath-miR169g-5p
